Disease: spermatogenic failure 74
Species: Rattus norvegicus
Database: Alliance of Genome Resources disease annotations
Description: A spermatogenic failure characterized by nonobstructive azoospermia due to complete meiotic arrest at the spermatocyte zygotene or pachytene stage that has material basis in homozygous mutation in the MSH5 gene on chromosome 6p21.33.
Identifier: DOID:0070573
Synonyms: SPGF74
Parent terms: is a autosomal recessive disease; is a spermatogenic failure
Evidence codes: IEA electronic annotation

Associated genes (1):
- Msh5 (mutS homolog 5): implicated via orthology, IEA based on MSH5 (Hsa)
